Organism: Homo sapiens
Source: miEAA, miRWalk GO mature

microRNAs (81):
- hsa-miR-103a-3p
- hsa-miR-135b-5p
- hsa-miR-193b-3p
- hsa-miR-30c-2-3p
- hsa-miR-615-3p
- hsa-miR-203a-3p
- hsa-miR-221-3p
- hsa-miR-34a-5p
- hsa-miR-128-3p
- hsa-miR-222-3p
- hsa-miR-27b-3p
- hsa-miR-505-3p
- hsa-miR-183-5p
- hsa-miR-7-5p
- hsa-miR-215-5p
- hsa-miR-138-5p
- hsa-miR-17-5p
- hsa-let-7e-5p
- hsa-miR-149-5p
- hsa-miR-29c-3p
- hsa-let-7b-5p
- hsa-miR-877-3p
- hsa-miR-132-3p
- hsa-miR-155-5p
- hsa-miR-23a-3p
- hsa-miR-378a-3p
- hsa-miR-335-5p
- hsa-miR-124-3p
- hsa-mir-186
- hsa-miR-296-3p
- hsa-miR-338-3p
- hsa-miR-451a
- hsa-miR-199a-5p
- hsa-miR-30c-5p
- hsa-miR-148b-3p
- hsa-miR-423-5p
- hsa-miR-373-3p
- hsa-miR-126-5p
- hsa-miR-24-3p
- hsa-miR-30a-5p
- hsa-miR-18b-5p
- hsa-miR-342-3p
- hsa-miR-455-3p
- hsa-miR-372-3p
- hsa-miR-126-3p
- hsa-miR-181b-5p
- hsa-miR-192-5p
- hsa-miR-125b-5p
- hsa-miR-34c-5p
- hsa-miR-200b-3p
- hsa-miR-375-3p
- hsa-miR-16-5p
- hsa-miR-17-3p
- hsa-miR-186-5p
- hsa-miR-1226-3p
- hsa-miR-122-5p
- hsa-miR-24-2-5p
- hsa-miR-31-5p
- hsa-miR-302b-3p
- hsa-miR-93-5p
- hsa-miR-9-5p
- hsa-miR-208a-3p
- hsa-miR-663a
- hsa-miR-26b-5p
- hsa-miR-101-3p
- hsa-miR-92a-3p
- hsa-miR-130b-3p
- hsa-miR-877-5p
- hsa-miR-204-5p
- hsa-miR-10a-5p
- hsa-miR-146a-5p
- hsa-miR-98-5p
- hsa-miR-34b-5p
- hsa-miR-21-5p
- hsa-miR-15a-5p
- hsa-miR-218-5p
- hsa-miR-150-5p
- hsa-miR-199a-3p
- hsa-miR-19a-3p
- hsa-miR-30d-5p
- hsa-miR-1-3p

microRNA set: GO0009612 response to mechanical stimulus
